Organism: Homo sapiens
Source: CellMarker 2.0
Tissue: Skin
Condition: normal

Marker genes (3):
- ANPEP (alanyl aminopeptidase, membrane): reported as CD13; experiment (PMID 23555815)
- SSEA-4: experiment (PMID 23555815)
- TRA-1-60: experiment (PMID 23555815)

Cell type: Pluripotent stem cell, Skin
Cell Ontology: CL:0002248
Papers: Improved methods for reprogramming human dermal fibroblasts using fluorescence activated cell sorting. PloS one 2013 (PMID 23555815)
